Organism: Homo sapiens
Source: Harmonizome dataset HMDB Metabolites of Enzymes
Set type: metabolite
Association: protein-metabolite associations by manual literature curation
Measurement: association by literature curation

Genes (34):
APOA1, APOA4, APOA5, APOB, APOC3, APOE, CD36, CEL, CES1, CETP, CPT1A, CPT1B, CPT2, DGAT1, DGAT2, LIPA, LIPC, LIPE, LIPF, LIPG, LPL, MGLL, MOGAT1, MOGAT2, MOGAT3,
MTTP, P4HB, PLB1, PNLIP, PNLIPRP1, PNLIPRP2, PNPLA3, PNPLA4, SLC27A1

Set: TG(20:1(11Z)/20:3(5Z,8Z,11Z)/18:2(9Z,12Z))
Link: http://www.hmdb.ca/metabolites/HMDB50532
